Organism: Homo sapiens
Source: Enrichr library BioPlex 2017
Set type: proteins that physically interact with the named protein or belong to its complex
Resource: http://bioplex.hms.harvard.edu/

Genes (23):
- ACAD11 (acyl-CoA dehydrogenase family member 11)
- DDX23 (DEAD-box helicase 23)
- DHX38 (DEAH-box helicase 38)
- EAPP (E2F associated phosphoprotein)
- EFTUD2 (elongation factor Tu GTP binding domain containing 2)
- KLHL36 (kelch like family member 36)
- NAA30 (N-alpha-acetyltransferase 30, NatC catalytic subunit)
- OBSL1 (obscurin like cytoskeletal adaptor 1)
- PRPF6 (pre-mRNA processing factor 6)
- PRPF8 (pre-mRNA processing factor 8)
- SNRNP200 (small nuclear ribonucleoprotein U5 subunit 200)
- SNRNP40 (small nuclear ribonucleoprotein U5 subunit 40)
- SNRPB (small nuclear ribonucleoprotein polypeptides B and B1)
- SNRPD1 (small nuclear ribonucleoprotein D1 polypeptide)
- SNRPD2 (small nuclear ribonucleoprotein D2 polypeptide)
- SNRPE (small nuclear ribonucleoprotein polypeptide E)
- SNRPF (small nuclear ribonucleoprotein polypeptide F)
- SNRPG (small nuclear ribonucleoprotein polypeptide G)
- SNRPN (small nuclear ribonucleoprotein polypeptide N)
- TRAF7 (TNF receptor associated factor 7)
- TSSC4 (tumor suppressing subtransferable candidate 4)
- TXNL4A (thioredoxin like 4A)
- ZNHIT2 (zinc finger HIT-type containing 2)

Set: CD2BP2
